Organism: Homo sapiens
Source: Harmonizome dataset GeneRIF Biological Term Annotations
Set type: biological term
Association: gene-biological term associations from literature-supported statements describing functions of genes
Measurement: association by literature curation

Genes (249):
ACE ADAM12 ADIPOQ ADRB2 AFP AGER AGT AGTR1 AKAP10 AMBP ANGPT2 ANXA2 APOE AQP2 AR AZU1 BAX BCL2 BDKRB2 BDNF BMAL1 BPI C19orf33 CALCA CAMP
CASP3 CAT CCL16 CCL2 CCL5 CD55 CFB CFTR CGB3 COL4A1 COL5A1 COL5A2 COMT CP CPS1 CR1 CRH CRHR2 CRP CRY1 CST3 CXCL10 CXCL12 CXCL5 CXCL8
CYP1A1 CYP1B1 CYP3A5 DEFA1 DEFA3 DEFB103B DEFB4A DEPTOR DIAPH1 EDN1 ELANE ENG ENPP2 EPO F2 F2R F5 FABP3 FABP4 FAS FCGR2B FCN3 FGF2 FGF21 FGFR4
FLT1 FN1 FOXO4 FSHR G6PC1 GATA6 GCG GCK GDF15 GHR GHRL GJB2 GRIN3A GSN GSTM1 GSTT1 HAS1 HAS2 HLA-G HMGB1 HRG HSD11B2 HSPA1A ICAM1 IFNG
IGF1 IGF1R IGF2 IGFBP1 IGFBP2 IGFBP3 IL10 IL10RA IL11 IL13 IL16 IL17A IL18 IL1A IL1B IL1RN IL2 IL33 IL33R IL4 IL6 IL6R IL6ST IL7 INHA
INHBA INSR KCNK2 KCNN3 KCNQ1 KCNQ5 KDR KL LBP LCN2 LEP LGALS13 LNPEP LOXL1 LTA MASP2 MBL2 MIF MIR199A1 MIR199A2 MIR214 MMP1 MMP2 MMP3 MMP8
MMP9 MPL MTHFR MTOR MUC2 NAMPT NELFCD NOS2 NOS3 NPPB NR3C1 NRP1 NRP2 OGG1 OXTR PAPPA PDGFA PGA5 PGF PGR PGRMC1 PIBF1 PLA2G4C PLA2G7 PLAT
PLAU PLAUR PON1 PON2 PPARA PPARD PPARG PRKCA PROC PROZ PRSS2 PSG1 PTGDR PTGER3 PTGES PTGS2 PTX3 RBP4 RELA REN RHOA RLN1 RLN2 RPTOR RXRA
S100A8 S100A9 S100B SCGB1A1 SERPINA1 SERPINB7 SERPINE1 SERPINH1 SFTPA1 SFTPA2 SFTPC SFTPD SHMT1 SIGLEC6 SIRT1 SLC23A1 SLC23A2 SLC37A4 SOD1 SOD2 SOD3 SPP1 SPRR3 ST2 TAC3
TFF1 TFF3 TGFB1 THPO TIMP1 TIMP2 TIRAP TLR1 TLR10 TLR2 TLR4 TLR6 TNF TNFRSF1A TNFRSF1B TNFSF10 TNNT2 TREM1 UCN UCP3 VCAM1 VDR VEGFA VIP

Gene list: preterm
